Set: Insulin-resistant acanthosis nigricans type A
Species: Homo sapiens
Database: Enrichr library Rare Diseases GeneRIF Gene Lists
Set type: genes associated with a disease
Resource: https://www.ncbi.nlm.nih.gov/gene/about-generif

Genes (11):
INS CAVIN1 FNDC5 HNF1A INSR PLIN1 SERPINE1 NPC1 ALMS1 TBC1D4 LMNA
